Disease: epidermolytic palmoplantar keratoderma 2
Species: Danio rerio
Database: Alliance of Genome Resources disease annotations
Description: An epidermolytic palmoplantar keratoderma that has material basis in heterozygous mutation in the KRT1 gene on chromosome 12q13.13.
Identifier: DOID:0070551
Synonyms: EPPK2
Parent terms: is a autosomal dominant disease; is a epidermolytic palmoplantar keratoderma
Evidence codes: IEA electronic annotation

Associated genes (3):
- krt5 (keratin 5): implicated via orthology, IEA based on KRT1 (Hsa)
- krt8 (keratin 8): implicated via orthology, IEA based on KRT1 (Hsa)
- zgc:158846 (zgc:158846): implicated via orthology, IEA based on KRT1 (Hsa)
